Imatinib mesylate
Homo sapiens, DSigDB

Evidence: PubChem bioassay activity

Targets (6):
- AHR (aryl hydrocarbon receptor): AhR Potency (uM) 13.8548 uM; Potency 21.1317 uM
- IDH1 (isocitrate dehydrogenase (NADP(+)) 1): Potency 20.5962 uM
- MAP4K2 (mitogen-activated protein kinase kinase kinase kinase 2)
- NR1H4 (nuclear receptor subfamily 1 group H member 4)
- RAD52 (RAD52 DNA repair protein): AC50_uM 18.97 uM
- TDP1 (tyrosyl-DNA phosphodiesterase 1): Potency 16.3601 uM; Potency 23.715 uM
